Curated Gene Ontology annotations of one organism
Evidence codes: IDA direct assay

alpha-linolenic acid metabolic process (biological process, GO:0036109)
- FAC2A (Fatty acid conjugase FAC2 B): involved in, IDA PMID:11067856

unsaturated fatty acid biosynthetic process (biological process, GO:0006636)
- FAD2 (Delta(12) fatty acid desaturase FAD2): involved in, IDA PMID:11161042
- FAC2A: involved in, IDA PMID:11067856

membrane (cellular component, GO:0016020)
- FAC2A: located in, IDA PMID:11067856

oxidoreductase activity, acting on paired donors, with oxidation of a pair of donors resulting in the reduction of molecular oxygen to two molecules of water (molecular function, GO:0016717)
- FAD2: enables, IDA PMID:11161042
- FAC2A: enables, IDA PMID:11067856

Organism: Calendula officinalis
